Disease: hereditary hypotrichosis with recurrent skin vesicles
Species: Homo sapiens
Database: GenCC gene-disease validity submissions
Identifier: MONDO:0013136

Genes (1):
- DSC3 (desmocollin 3): moderate (autosomal recessive, Genomics England PanelApp); strong (autosomal recessive, Labcorp Genetics (formerly Invitae)) PMID:604093 PMID:19765682; supportive (autosomal recessive, Orphanet) PMID:19765682; moderate (autosomal recessive, G2P) PMID:19765682 PMID:31790667; 1 more
